# connexin binding

Organism: Canis lupus familiaris
Source: Gene Ontology annotations
Aspect: molecular function
Evidence codes: IBA biological aspect of ancestor; IEA electronic annotation

Binding to a connexin, any of a group of related proteins that assemble to form gap junctions.

Genes annotated directly (2):
- CAV3 (caveolin 3): enables, IEA
- CNST (consortin, connexin sorting protein): enables, IEA; IBA

Identifier: GO:0071253
Parent terms: is a protein binding
